Organism: Homo sapiens
Source: ChEA3 tissue library, endocrine glands
Content: genes co-expressed with the factor in samples of this tissue

Co-expressed genes (300):
CCDC102A ARF5 B3GALT6 THEM6 DYNC2I2 MAF1 CDIPT RETREG2 LSR ZBTB42 GPR108 APH1A TMEM129 TSEN34 ABHD8 DMRTC1B FBXW5 MAGEF1 RNF187 CENPB SAC3D1 CCHCR1 SMARCD2 POLR2E CAMSAP3
NR1H2 RPL8 TAF6 PTPA TMEM214 SSBP4 NAXE PRMT6 AGPAT1 PRKCSH NLRX1 RAB25 GNB2 TMEM141 ASCL2 PYGO2 ARMC7 CHPF DAB2IP ECI1 ORMDL3 AKT1 IGSF8 LMF2 PRSS8
ATP13A1 SACK1H ARPC4 SDF4 PIGQ COASY CRTC1 BORCS6 DNAJB2 CDC42EP5 ZBTB22 CPTP ZNF575 DNASE2 PTDSS2 CAPNS1 F8A3 NFKBIL1 YIPF2 NRSN2 SLC39A13 ROM1 MED29 SLC25A23 TMEM238
DDRGK1 DGCR2 PRKAR1B SARS1 F8A1 GIPC1 CRB3 FLOT2 PEF1 GPS1 PPARD PFKL AC018755.16 HSPB1 C2CD4D FIZ1 TSPO RBM15B CCDC106 STXBP2 CDK16 WRNIP1 RNPEP RAB11B EFHD1
EIF3C STUB1 PCK2 FOXP4 PPP1CA TSR2 AGPAT2 MLF2 TMED9 CAPN1 NINJ1 AGTRAP CLDN23 RDH14 RP11-2C24.9 GHDC GPAA1 TTC9 COPG2 SPRYD3 WDR18 TNFRSF1A GIT1 YIPF3 ZNF689
MEN1 ANKRD65 SSH3 TMEM54 PIP5K1C EEFSEC S100A14 ZNF524 ABHD14B ZNF865 SLC38A10 SOWAHA CBR1 B3GNT9 TSR3 AGAP3 TMEM125 LCMT1 CPLANE2 ZNF837 FAM89B GYS1 PLGRKT LRRC47 CTBP1
SLC25A11 PEMT S100A5 NAGLU PEX6 NUBP1 GNAI2 CHMP2A TP53I11 AP1M2 FBXL16 HADHA TNIP2 CD63 BCL2L10 SH3GL1 PABIR1 NUCB1 GSDMD ST14 ZER1 CLDN7 ABHD12 EFEMP2 DAG1
NUDT8 NHSL3 TMUB1 HACL2 DNAJC30 PGRMC2 INTS1 CFAP298 ZNF784 PARP3 SIGIRR NHLRC1 LPAR2 PRR14 ZNF768 CLPTM1L FBXW4 EPHB6 TRADD MPND SYT3 KDF1 NCSTN ZNF219 IPO13
TSSK6 HMG20B PCDHB4 CRIP2 SNX24 PGP TNK1 ABHD16B LHPP ARSA MAPK13 DDAH2 G6PC3 PGLS LRP11 FLOT1 CORO1B ZNF213 DLX3 DDR1 RNF224 TSPAN3 AIP EMC10 REXO4
ZNF428 WFS1 ADRA1B DEXI CTXN1 NAGA INAFM1 DNAJC4 CRTAP POLR2C JUP CCDC92 DBI LKAAEAR1 GRINA RAB34 GJD3 PLEKHH3 MBD3 CLDN4 OR7E14P TSPAN9 BSG SART1 PPDPF
IL17RB CLDN3 KDELR1 C1QTNF5 CHST14 ZNF613 SLC35A4 DNAAF5 LLGL2 TEX264 PTGES2 TRAPPC1 PERP SPINT2 MAP3K11 TRIM27 XXCOS-LUCA11.5 RETSAT PYM1 SHKBP1 MYO1C XKR8 MYH14 SPINT1 EPS8L1
TEAD3 RFX5 CNKSR1 EVPL PRSS16 CHMP6 MED16 SPATA20 PHLDA3 ALKAL1 NDUFB9 PIK3R2 FOXS1 IRF2BP1 C1orf210 PGAP3 EIF2B1 CDS1 MOSPD3 ACAA1 DNLZ TFE3 ARHGEF16 NECTIN2 C3orf36

Transcription factor: NR2F6 (nuclear receptor subfamily 2 group F member 6)
